Organism: Homo sapiens
Source: Probes & Drugs

Targets (4):
- P2RX4 (purinergic receptor P2X 4): biochemical pActivity 7.41
- P2RX2 (purinergic receptor P2X 2): biochemical pActivity 6.1
- P2RX3 (purinergic receptor P2X 3): biochemical pActivity 5.6
- HPGDS (hematopoietic prostaglandin D synthase): inhibitor; biochemical pActivity 6.7

Compound: CIBACRON BLUE
